autosomal dominant osteopetrosis 2
Xenopus laevis, Alliance of Genome Resources disease annotations

An osteopetrosis characterized by autosomal dominant inheritance of sclerosis predominantly involving the spine, the pelvis, and the skull base, bone fragility and dental abscesses that has material basis in mutation in the CLCN7 gene on chromosome 16p13.

Identifier: DOID:0110938
Synonyms: Albers-Schonberg osteopetrosis; autosomal dominant osteopetrosis type 2; autosomal dominant osteopetrosis, type II; OPTA2
Parent terms: is a autosomal dominant disease; is a spinal disease; is a osteopetrosis
Evidence codes: IEA electronic annotation

Associated genes (1):
- clcn7.L (chloride channel, voltage-sensitive 7 L homeolog): implicated via orthology, IEA based on CLCN7 (Hsa)
